# BL2045 (XRN1)

Organism: Homo sapiens
Source: Harmonizome dataset NURSA Protein Complexes
Set type: protein complex
Association: protein-protein complex associations by identification of protein in complex recovered using IP-MS
Measurement: protein complex by immuno-precipitation followed by mass spectrometry

Genes (49):
- ACTG1 (actin gamma 1)
- ACTG2 (actin gamma 2, smooth muscle)
- ACTN4 (actinin alpha 4)
- ALPI (alkaline phosphatase, intestinal)
- DCD (dermcidin)
- DDX17 (DEAD-box helicase 17)
- DSP (desmoplakin)
- EEF1A2 (eukaryotic translation elongation factor 1 alpha 2)
- EXOSC6 (exosome component 6)
- FLNA (filamin A)
- FLNB (filamin B)
- GAREM1 (GRB2 associated regulator of MAPK1 subtype 1)
- GRIA1 (glutamate ionotropic receptor AMPA type subunit 1)
- HSPA1B (heat shock protein family A (Hsp70) member 1B)
- HSPA2 (heat shock protein family A (Hsp70) member 2)
- HSPA5 (heat shock protein family A (Hsp70) member 5)
- HSPA6 (heat shock protein family A (Hsp70) member 6)
- HSPA8 (heat shock protein family A (Hsp70) member 8)
- LMNA (lamin A/C)
- LMO7 (LIM domain 7)
- LRRFIP2 (LRR binding FLII interacting protein 2)
- MCEMP1 (mast cell expressed membrane protein 1)
- MTCL2 (microtubule crosslinking factor 2)
- MUSK (muscle associated receptor tyrosine kinase)
- MYH11 (myosin heavy chain 11)
- MYH14 (myosin heavy chain 14)
- MYH9 (myosin heavy chain 9)
- MYO18A (myosin XVIIIA)
- NPM1 (nucleophosmin 1)
- NUMA1 (nuclear mitotic apparatus protein 1)
- RFC2 (replication factor C subunit 2)
- RPL14 (ribosomal protein L14)
- RPL8 (ribosomal protein L8)
- RPS3 (ribosomal protein S3)
- SNX6 (sorting nexin 6)
- SPTAN1 (spectrin alpha, non-erythrocytic 1)
- SPTBN1 (spectrin beta, non-erythrocytic 1)
- TARDBP (TAR DNA binding protein)
- THEMIS (thymocyte selection associated)
- TOP2A (DNA topoisomerase II alpha)
- TPM3 (tropomyosin 3)
- TSGA10IP (testis specific 10 interacting protein)
- TUBA3E (tubulin alpha 3e)
- TUBB (tubulin beta class I)
- TUBB2A (tubulin beta 2A class IIa)
- TUBB4B (tubulin beta 4B class IVb)
- TUBB6 (tubulin beta 6 class V)
- VIM (vimentin)
- XRN1 (5'-3' exoribonuclease 1)
